Transcription factor: STAG1 (STAG1 cohesin complex component) (part 1 of 5)
Species: Homo sapiens
Database: TFLink, small- and large-scale evidence

Targets (16007):
A1BG, A2M, A2ML1, A3GALT2, A4GALT, AAAS, AACS, AADACL3, AADAT, AAGAB, AAMDC, AAMP, AANAT, AAR2, AARD, AARS1, AARS2, AARSD1, AASDH, AASDHPPT, AASS, ABAT, ABCA1, ABCA10, ABCA13,
ABCA2, ABCA3, ABCA4, ABCA5, ABCA6, ABCA7, ABCB1, ABCB10, ABCB6, ABCB7, ABCB8, ABCB9, ABCC1, ABCC10, ABCC12, ABCC3, ABCC4, ABCC5, ABCC8, ABCC9, ABCD1, ABCD2, ABCD3, ABCD4, ABCE1,
ABCF1, ABCF2, ABCF3, ABCG1, ABCG4, ABCG5, ABCG8, ABHD1, ABHD10, ABHD11, ABHD12, ABHD12B, ABHD13, ABHD14A, ABHD14A-ACY1, ABHD14B, ABHD15, ABHD16B, ABHD17A, ABHD17B, ABHD17C, ABHD18, ABHD3, ABHD4, ABHD5,
ABHD6, ABHD8, ABI1, ABI2, ABI3, ABITRAM, ABL1, ABL2, ABLIM2, ABLIM3, ABR, ABRACL, ABRAXAS1, ABRAXAS2, ABT1, ABTB1, ABTB2, ABTB3, ACAA1, ACAA2, ACACA, ACACB, ACAD10, ACAD11, ACAD8,
ACAD9, ACADM, ACADS, ACADSB, ACADVL, ACAN, ACAP1, ACAP2, ACAP3, ACAT1, ACBD3, ACBD4, ACBD5, ACBD6, ACBD7, ACCS, ACCSL, ACD, ACE, ACE2, ACER1, ACER2, ACER3, ACHE, ACKR1,
ACKR2, ACKR3, ACKR5, ACLY, ACO1, ACO2, ACOT11, ACOT12, ACOT13, ACOT4, ACOT7, ACOT8, ACOT9, ACOX1, ACOX2, ACOX3, ACOXL, ACP1, ACP2, ACP3, ACP4, ACP5, ACP6, ACP7, ACR,
ACRBP, ACRV1, ACSBG1, ACSBG2, ACSF2, ACSF3, ACSL1, ACSL3, ACSL4, ACSL5, ACSL6, ACSM1, ACSM2B, ACSM3, ACSM5, ACSS1, ACSS2, ACSS3, ACTA1, ACTA2, ACTB, ACTC1, ACTG1, ACTG2, ACTL10,
ACTL6A, ACTL6B, ACTL7A, ACTL7B, ACTL8, ACTL9, ACTMAP, ACTN1, ACTN2, ACTN3, ACTN4, ACTR10, ACTR1A, ACTR1B, ACTR2, ACTR3, ACTR3B, ACTR3C, ACTR5, ACTR6, ACTR8, ACTRT2, ACTRT3, ACVR1, ACVR1B,
ACVR1C, ACVR2A, ACVR2B, ACVRL1, ACY1, ACY3, ACYP1, ACYP2, ADA, ADA2, ADAD2, ADAM10, ADAM11, ADAM12, ADAM15, ADAM17, ADAM18, ADAM19, ADAM22, ADAM23, ADAM28, ADAM29, ADAM30, ADAM32, ADAM33,
ADAM8, ADAM9, ADAMTS1, ADAMTS10, ADAMTS12, ADAMTS13, ADAMTS14, ADAMTS15, ADAMTS16, ADAMTS17, ADAMTS18, ADAMTS19, ADAMTS2, ADAMTS20, ADAMTS3, ADAMTS4, ADAMTS5, ADAMTS6, ADAMTS7, ADAMTS8, ADAMTS9, ADAMTSL1, ADAMTSL2, ADAMTSL3, ADAMTSL4,
ADAMTSL5, ADAP1, ADAP2, ADAR, ADARB1, ADARB2, ADAT1, ADAT2, ADAT3, ADCK1, ADCK2, ADCK5, ADCY1, ADCY2, ADCY3, ADCY4, ADCY5, ADCY6, ADCY7, ADCY8, ADCY9, ADCYAP1, ADCYAP1R1, ADD1, ADD2,
ADD3, ADGB, ADGRA1, ADGRA2, ADGRA3, ADGRB1, ADGRB2, ADGRB3, ADGRD1, ADGRD2, ADGRE3, ADGRE5, ADGRF2P, ADGRF3, ADGRG1, ADGRG3, ADGRG4, ADGRG5, ADGRG6, ADGRG7, ADGRL2, ADGRL3, ADGRL4, ADGRV1, ADH5,
ADH7, ADHFE1, ADI1, ADIG, ADIPOQ, ADIPOR1, ADIRF, ADISSP, ADK, ADM, ADM2, ADM5, ADNP, ADNP2, ADO, ADORA1, ADORA2A, ADORA2B, ADORA3, ADPGK, ADPRHL1, ADPRM, ADPRS, ADRA1A, ADRA1B,
ADRA1D, ADRA2A, ADRA2B, ADRA2C, ADRB1, ADRB3, ADRM1, ADSL, ADSS1, ADSS2, ADTRP, AEBP1, AEBP2, AEN, AFAP1, AFAP1L1, AFAP1L2, AFDN, AFF1, AFF2, AFF3, AFF4, AFG1L, AFG2A, AFG2B,
AFG3L2, AFMID, AFTPH, AGA, AGAP1, AGAP2, AGAP3, AGBL1, AGBL2, AGBL3, AGBL4, AGBL5, AGFG1, AGFG2, AGK, AGL, AGMAT, AGMO, AGO1, AGO2, AGO3, AGO4, AGPAT1, AGPAT2, AGPAT3,
AGPAT5, AGPS, AGR2, AGR3, AGRN, AGRP, AGT, AGTPBP1, AGTR1, AGTRAP, AGXT, AHCTF1, AHCY, AHCYL1, AHCYL2, AHDC1, AHI1, AHNAK, AHNAK2, AHR, AHRR, AHSA1, AHSA2P, AHSG, AIDA,
AIF1L, AIFM1, AIFM2, AIFM3, AIG1, AIM2, AIMP1, AIMP2, AIP, AIPL1, AIRE, AIRIM, AJAP1, AJM1, AJUBA, AK1, AK2, AK3, AK4, AK5, AK6, AK7, AK8, AK9, AKAP1,
AKAP10, AKAP11, AKAP12, AKAP13, AKAP17A, AKAP19, AKAP3, AKAP5, AKAP7, AKAP8, AKAP8L, AKAP9, AKIP1, AKIRIN1, AKIRIN2, AKNA, AKNAD1, AKR1A1, AKR1B1, AKR1B15, AKR1C2, AKR1D1, AKR7A2, AKR7L, AKT1,
AKT1S1, AKT2, AKTIP, ALAD, ALAS1, ALCAM, ALDH16A1, ALDH18A1, ALDH1A1, ALDH1A2, ALDH1A3, ALDH1B1, ALDH1L1, ALDH1L2, ALDH2, ALDH3A1, ALDH3A2, ALDH3B1, ALDH3B2, ALDH4A1, ALDH5A1, ALDH6A1, ALDH7A1, ALDH8A1, ALDH9A1,
ALDOA, ALDOC, ALG1, ALG10, ALG10B, ALG11, ALG12, ALG13, ALG14, ALG2, ALG3, ALG5, ALG6, ALG8, ALG9, ALK, ALKAL1, ALKAL2, ALKBH1, ALKBH2, ALKBH3, ALKBH4, ALKBH5, ALKBH6, ALKBH7,
ALLC, ALMS1, ALOX12, ALOX12B, ALOX15, ALOX15B, ALOX5, ALOX5AP, ALOXE3, ALPG, ALPI, ALPK2, ALPL, ALPP, ALS2, ALS2CL, ALX1, ALX3, ALX4, ALYREF, AMACR, AMBP, AMBRA1, AMD1, AMDHD1,
AMDHD2, AMER1, AMER2, AMER3, AMFR, AMH, AMHR2, AMIGO1, AMIGO2, AMIGO3, AMMECR1L, AMN, AMN1, AMOT, AMOTL1, AMOTL2, AMPD2, AMPD3, AMPH, AMT, AMZ2, ANAPC1, ANAPC10, ANAPC11, ANAPC13,
ANAPC15, ANAPC16, ANAPC2, ANAPC4, ANAPC5, ANAPC7, ANG, ANGEL1, ANGEL2, ANGPT1, ANGPT4, ANGPTL2, ANGPTL4, ANGPTL6, ANGPTL7, ANGPTL8, ANHX, ANK1, ANK2, ANK3, ANKAR, ANKDD1A, ANKDD1B, ANKFY1, ANKH,
ANKHD1, ANKHD1-EIF4EBP3, ANKIB1, ANKK1, ANKLE1, ANKLE2, ANKMY1, ANKMY2, ANKRA2, ANKRD10, ANKRD11, ANKRD12, ANKRD13A, ANKRD13B, ANKRD13C, ANKRD13C-DT, ANKRD13D, ANKRD16, ANKRD17, ANKRD18A, ANKRD18B, ANKRD2, ANKRD20A1, ANKRD20A2P, ANKRD20A3P,
ANKRD20A4P, ANKRD22, ANKRD23, ANKRD24, ANKRD26, ANKRD27, ANKRD28, ANKRD29, ANKRD30A, ANKRD31, ANKRD33, ANKRD33B, ANKRD34A, ANKRD34B, ANKRD34C, ANKRD35, ANKRD36, ANKRD36B, ANKRD36C, ANKRD37, ANKRD39, ANKRD40, ANKRD40CL, ANKRD42, ANKRD44,
ANKRD45, ANKRD46, ANKRD49, ANKRD50, ANKRD52, ANKRD53, ANKRD54, ANKRD55, ANKRD6, ANKRD60, ANKRD62, ANKRD63, ANKRD65, ANKRD7, ANKRD9, ANKS1A, ANKS1B, ANKS3, ANKS4B, ANKS6, ANKUB1, ANKZF1, ANLN, ANO1, ANO10,
ANO3, ANO4, ANO5, ANO6, ANO7, ANO8, ANO9, ANOS1, ANP32A, ANP32B, ANP32E, ANPEP, ANTKMT, ANTXR1, ANTXR2, ANTXRL, ANXA11, ANXA2, ANXA2R, ANXA3, ANXA4, ANXA5, ANXA6, ANXA7, ANXA8L1,
ANXA9, AOAH, AOC1, AOC2, AOC3, AOPEP, AOX1, AP1AR, AP1G1, AP1G2, AP1M1, AP1M2, AP1S1, AP1S2, AP1S3, AP2A1, AP2A2, AP2B1, AP2M1, AP2S1, AP3B1, AP3B2, AP3D1, AP3M1, AP3M2,
AP3S1, AP3S2, AP4B1, AP4E1, AP4M1, AP4S1, AP5B1, AP5M1, AP5S1, AP5Z1, APAF1, APBA1, APBA2, APBA3, APBB1, APBB1IP, APBB2, APBB3, APC, APC2, APCDD1, APCDD1L, APEH, APELA, APEX1,
APEX2, APH1B, API5, APIP, APLF, APLN, APLNR, APLP1, APLP2, APMAP, APOA1, APOA2, APOA4, APOA5, APOB, APOBEC1, APOBEC2, APOBEC3B, APOBEC3C, APOBEC3D, APOBEC3F, APOBEC3G, APOBEC3H, APOBR, APOC1,
APOC2, APOC3, APOC4, APOE, APOF, APOL1, APOL2, APOL3, APOL6, APOLD1, APOO, APOOL, APP, APPBP2, APPL1, APPL2, APRT, APTX, AQP1, AQP11, AQP12B, AQP2, AQP3, AQP5, AQP6,
AQP7, AQP8, AQR, AR, ARAF, ARAP1, ARAP2, ARAP3, ARB2A, ARC, ARCN1, AREG, AREL1, ARF1, ARF3, ARF4, ARF5, ARF6, ARFGAP1, ARFGAP2, ARFGEF1, ARFGEF2, ARFGEF3, ARFIP1, ARFIP2,
ARFRP1, ARG2, ARGLU1, ARHGAP1, ARHGAP10, ARHGAP11A, ARHGAP11B, ARHGAP12, ARHGAP15, ARHGAP17, ARHGAP18, ARHGAP19, ARHGAP20, ARHGAP21, ARHGAP22, ARHGAP23, ARHGAP24, ARHGAP25, ARHGAP26, ARHGAP27, ARHGAP28, ARHGAP30, ARHGAP31, ARHGAP32, ARHGAP35,
ARHGAP39, ARHGAP4, ARHGAP40, ARHGAP42, ARHGAP44, ARHGAP45, ARHGAP5, ARHGAP8, ARHGAP9, ARHGDIA, ARHGDIB, ARHGDIG, ARHGEF1, ARHGEF10L, ARHGEF11, ARHGEF12, ARHGEF15, ARHGEF16, ARHGEF17, ARHGEF18, ARHGEF19, ARHGEF2, ARHGEF25, ARHGEF28, ARHGEF3,
ARHGEF33, ARHGEF37, ARHGEF38, ARHGEF39, ARHGEF4, ARHGEF40, ARHGEF6, ARHGEF7, ARID1A, ARID1B, ARID2, ARID3A, ARID3B, ARID3C, ARID4A, ARID4B, ARID5A, ARID5B, ARIH1, ARIH2, ARIH2OS, ARK2C, ARK2N, ARL1, ARL10,
ARL11, ARL13B, ARL14EP, ARL14EPL, ARL15, ARL16, ARL2, ARL2-SNX15, ARL2BP, ARL3, ARL4A, ARL4C, ARL4D, ARL5A, ARL5B, ARL5C, ARL6, ARL6IP1, ARL6IP4, ARL6IP5, ARL6IP6, ARL8A, ARL8B, ARMC1, ARMC10,
ARMC12, ARMC2, ARMC3, ARMC5, ARMC6, ARMC7, ARMC8, ARMC9, ARMCX1, ARMCX4, ARMCX5, ARMCX6, ARMH1, ARMH3, ARMH4, ARMS2, ARNT, ARNT2, ARPC1A, ARPC1B, ARPC2, ARPC3, ARPC4, ARPC4-TTLL3, ARPC5,
ARPC5L, ARPIN, ARPIN-AP3S2, ARPP19, ARPP21, ARRB1, ARRB2, ARRDC1, ARRDC2, ARRDC3, ARRDC4, ARRDC5, ARSA, ARSB, ARSD, ARSG, ARSI, ARSJ, ARSK, ART3, ART4, ART5, ARTN, ARV1, ARVCF,
AS3MT, ASAH1, ASAH2, ASAP1, ASAP2, ASAP3, ASB1, ASB10, ASB13, ASB16, ASB18, ASB3, ASB4, ASB5, ASB6, ASB7, ASB8, ASCC1, ASCC2, ASCC3, ASCL1, ASCL2, ASCL5, ASDURF, ASF1A,
ASF1B, ASGR1, ASGR2, ASH1L, ASH2L, ASIC1, ASIC3, ASIC4, ASL, ASMTL, ASNS, ASNSD1, ASPA, ASPDH, ASPG, ASPH, ASPHD1, ASPHD2, ASPM, ASPNAT, ASPRV1, ASRGL1, ASS1, ASTE1, ASTL,
ASTN1, ASTN2, ASXL1, ASXL2, ASXL3, ATAD1, ATAD2, ATAD2B, ATAD3A, ATAD3B, ATAD5, ATAT1, ATCAY, ATE1, ATF1, ATF2, ATF3, ATF4, ATF5, ATF6, ATF7, ATF7-NPFF, ATF7IP, ATF7IP2, ATG10,
ATG101, ATG12, ATG13, ATG14, ATG16L1, ATG16L2, ATG2A, ATG2B, ATG3, ATG4A, ATG4B, ATG4C, ATG4D, ATG5, ATG7, ATG9A, ATG9B, ATIC, ATL1, ATL2, ATL3, ATM, ATMIN, ATN1, ATOH1,
ATOH8, ATOSA, ATOSB, ATOX1, ATP10A, ATP10B, ATP10D, ATP11A, ATP11B, ATP11C, ATP12A, ATP13A1, ATP13A2, ATP13A4, ATP13A5, ATP1A1, ATP1A2, ATP1A3, ATP1A4, ATP1B1, ATP1B2, ATP1B3, ATP2A1, ATP2A2, ATP2A3,
ATP2B1, ATP2B2, ATP2B4, ATP2C1, ATP2C2, ATP4A, ATP4B, ATP5F1A, ATP5F1B, ATP5F1C, ATP5F1D, ATP5F1E, ATP5IF1, ATP5MC1, ATP5MC2, ATP5ME, ATP5MF, ATP5MF-PTCD1, ATP5MG, ATP5MJ, ATP5MK, ATP5PB, ATP5PD, ATP5PF, ATP5PO,
ATP6AP1, ATP6AP1L, ATP6AP2, ATP6V0A1, ATP6V0A2, ATP6V0B, ATP6V0C, ATP6V0D1, ATP6V0D2, ATP6V0E1, ATP6V0E2, ATP6V1A, ATP6V1B1, ATP6V1B2, ATP6V1C1, ATP6V1C2, ATP6V1D, ATP6V1E1, ATP6V1E2, ATP6V1F, ATP6V1G1, ATP6V1G2, ATP6V1G2-DDX39B, ATP7A, ATP7B,
ATP8A1, ATP8A2, ATP8B1, ATP8B2, ATP8B3, ATP8B4, ATP9A, ATP9B, ATPAF1, ATPAF2, ATPSCKMT, ATR, ATRAID, ATRIP, ATRN, ATRNL1, ATRX, ATXN1, ATXN10, ATXN1L, ATXN2, ATXN2L, ATXN3, ATXN7, ATXN7L1,
ATXN7L2, ATXN7L3, ATXN7L3B, AUH, AUNIP, AUP1, AURKA, AURKAIP1, AURKB, AURKC, AUTS2, AVEN, AVIL, AVL9, AVP, AVPI1, AVPR1A, AVPR1B, AVPR2, AXDND1, AXIN1, AXIN2, AXL, AZI2, AZIN1,
AZIN2, B2M, B3GALNT1, B3GALNT2, B3GALT4, B3GALT6, B3GAT1, B3GAT2, B3GAT3, B3GLCT, B3GNT2, B3GNT3, B3GNT4, B3GNT5, B3GNT6, B3GNT7, B3GNT8, B3GNT9, B4GALNT1, B4GALNT2, B4GALNT3, B4GALNT4, B4GALT1, B4GALT2, B4GALT3,
B4GALT4, B4GALT5, B4GALT6, B4GALT7, B4GAT1, B9D1, B9D2, BAALC, BABAM1, BABAM2, BACE1, BACE2, BACH1, BACH2, BAD, BAG1, BAG2, BAG3, BAG4, BAG5, BAG6, BAHCC1, BAHD1, BAIAP2, BAIAP2L1,
BAIAP2L2, BAIAP3, BAK1, BAMBI, BANF1, BANK1, BANP, BAP1, BAP18, BARD1, BARHL1, BARHL2, BARX1, BARX2, BASP1, BATF, BATF2, BATF3, BAX, BAZ1B, BAZ2A, BAZ2B, BBIP1, BBLN, BBOF1,
BBOX1, BBS1, BBS10, BBS12, BBS2, BBS4, BBS5, BBS7, BBS9, BBX, BCAM, BCAN, BCAP29, BCAP31, BCAR1, BCAR3, BCAS1, BCAS2, BCAS3, BCAS4, BCAT2, BCCIP, BCDIN3D, BCKDHA, BCKDHB,
BCKDK, BCL10, BCL11A, BCL11B, BCL2, BCL2A1, BCL2L1, BCL2L10, BCL2L11, BCL2L12, BCL2L13, BCL2L14, BCL2L2, BCL3, BCL6, BCL6B, BCL7A, BCL7B, BCL7C, BCL9, BCL9L, BCLAF1, BCO2, BCOR, BCORL1,
BCR, BCS1L, BDH1, BDH2, BDKRB1, BDKRB2, BDNF, BDP1, BEAN1, BECN1, BECN2, BEGAIN, BEND3, BEND4, BEND5, BEND6, BEND7, BEST1, BEST2, BEST4, BET1, BET1L, BEX2, BEX4, BEX5,
BFSP1, BFSP2, BGLAP, BHLHA15, BHLHA9, BHLHE22, BHLHE23, BHLHE40, BHLHE41, BHMT, BHMT2, BICC1, BICD1, BICD2, BICDL1, BICDL2, BICRA, BICRAL, BID, BIK, BIN1, BIN2, BIN3, BIRC2, BIRC3,
BIRC5, BIRC6, BIRC7, BIVM, BIVM-ERCC5, BKGD, BLACE, BLCAP, BLK, BLM, BLMH, BLNK, BLOC1S1, BLOC1S2, BLOC1S3, BLOC1S4, BLOC1S5, BLOC1S5-TXNDC5, BLOC1S6, BLTP1, BLTP2, BLTP3A, BLTP3B, BLVRA, BLVRB,
BLZF1, BMAL2, BMERB1, BMF, BMI1, BMP1, BMP2, BMP2K, BMP3, BMP4, BMP6, BMP7, BMP8A, BMP8B, BMPER, BMPR1A, BMPR1B, BMPR2, BMS1, BNC1, BNC2, BNIP1, BNIP2, BNIP3, BNIP3L,
BNIP5, BNIPL, BOC, BOD1, BOD1L1, BOK, BOLA1, BOLA3, BOLL, BOP1, BORA, BORCS5, BORCS7, BORCS7-ASMT, BORCS8, BPGM, BPHL, BPI, BPIFA2, BPIFA3, BPIFB1, BPIFB2, BPIFB3, BPIFB4, BPIFB6,
BPNT1, BPNT2, BPTF, BRAF, BRAP, BRAT1, BRCA1, BRCA2, BRCC3, BRD1, BRD10, BRD2, BRD3, BRD3OS, BRD4, BRD7, BRD8, BRD9, BRDT, BRF1, BRF2, BRI3, BRI3BP, BRICD5, BRINP1,
BRINP2, BRINP3, BRIP1, BRIX1, BRK1, BRME1, BRMS1, BRMS1L, BROX, BRPF1, BRPF3, BRSK1, BRSK2, BRWD1, BRWD3, BSCL2, BSDC1, BSG, BSN, BSND, BSPRY, BST1, BST2, BSX, BTAF1,
BTBD1, BTBD10, BTBD16, BTBD17, BTBD18, BTBD19, BTBD2, BTBD3, BTBD6, BTBD7, BTBD8, BTBD9, BTC, BTD, BTF3, BTF3L4, BTG1, BTG2, BTG4, BTK, BTLA, BTN2A1, BTN2A2, BTN3A1, BTNL8,
BTNL9, BTRC, BUB1, BUB1B, BUB3, BUD13, BUD23, BUD31, BYSL, BZW1, BZW2, C10orf105, C10orf143, C10orf53, C10orf62, C10orf67, C10orf71, C10orf90, C11orf16, C11orf21, C11orf24, C11orf65, C11orf68, C11orf71, C11orf86,
C11orf87, C11orf91, C11orf96, C11orf97, C11orf98, C12orf42, C12orf43, C12orf56, C12orf57, C12orf60, C12orf76, C13orf46, C14orf119, C14orf132, C14orf39, C14orf93, C15orf40, C15orf61, C15orf62, C16orf46, C16orf54, C16orf78, C16orf86, C16orf90, C16orf95,
C16orf96, C17orf100, C17orf107, C17orf113, C17orf75, C18orf21, C18orf32, C18orf54, C18orf63, C19orf12, C19orf25, C19orf33, C19orf38, C19orf44, C19orf47, C19orf48P, C19orf53, C19orf67, C19orf73, C19orf81, C19orf84, C19orf85, C1D, C1GALT1, C1GALT1C1,
C1GALT1C1L, C1orf105, C1orf141, C1orf146, C1orf159, C1orf167, C1orf174, C1orf21, C1orf210, C1orf226, C1orf232, C1orf35, C1orf50, C1orf52, C1orf53, C1orf54, C1orf56, C1orf74, C1orf87, C1orf94, C1QA, C1QB, C1QBP, C1QC, C1QL1,
C1QL2, C1QL3, C1QL4, C1QTNF1, C1QTNF12, C1QTNF2, C1QTNF3, C1QTNF4, C1QTNF5, C1QTNF6, C1QTNF8, C1QTNF9B, C1R, C1RL, C1S, C20orf141, C20orf144, C20orf203, C20orf204, C20orf96, C21orf58, C21orf91, C22orf15, C22orf23, C22orf31,
C22orf39, C22orf46P, C2CD2, C2CD2L, C2CD3, C2CD4A, C2CD4B, C2CD4C, C2CD5, C2orf15, C2orf42, C2orf68, C2orf69, C2orf72, C2orf76, C2orf81, C2orf92, C3, C3orf18, C3orf22, C3orf36, C3orf38, C3orf49, C3orf52, C3orf62,
C3orf70, C3orf80, C3orf85, C3orf86P, C4orf33, C4orf36, C4orf46, C4orf50, C4orf54, C5, C5AR1, C5AR2, C5orf15, C5orf22, C5orf24, C5orf34, C5orf47, C5orf52, C5orf63, C5orf67, C6orf118, C6orf120, C6orf132, C6orf141, C6orf52,
C6orf62, C6orf89, C7, C7orf25, C7orf33, C7orf57, C8B, C8G, C8orf33, C8orf34, C8orf44, C8orf48, C8orf58, C8orf74, C8orf76, C8orf82, C8orf88, C9, C9orf152, C9orf40, C9orf43, C9orf50, C9orf72, C9orf78, C9orf85,
CA1, CA11, CA12, CA13, CA14, CA2, CA4, CA5B, CA6, CA7, CA8, CA9, CAAP1, CAB39, CAB39L, CABCOCO1, CABIN1, CABLES1, CABLES2, CABP1, CABP2, CABP4, CABP5, CABP7, CABYR,
CACFD1, CACHD1, CACNA1A, CACNA1B, CACNA1C, CACNA1D, CACNA1E, CACNA1G, CACNA1H, CACNA1I, CACNA1S, CACNA2D1, CACNA2D2, CACNA2D3, CACNA2D4, CACNB1, CACNB2, CACNB3, CACNB4, CACNG1, CACNG2, CACNG3, CACNG4, CACNG5, CACNG6,
CACNG7, CACNG8, CACTIN, CACUL1, CACYBP, CAD, CADM1, CADM2, CADM3, CADM4, CADPS, CADPS2, CAGE1, CALB1, CALB2, CALCA, CALCB, CALCOCO1, CALCOCO2, CALCR, CALCRL, CALD1, CALHM1, CALHM2, CALHM3,
CALHM5, CALHM6, CALM1, CALM2, CALM3, CALML3, CALML4, CALML5, CALML6, CALN1, CALR, CALR3, CALU, CALY, CAMK1, CAMK1D, CAMK2A, CAMK2B, CAMK2D, CAMK2G, CAMK2N1, CAMK2N2, CAMK4, CAMKK1, CAMKK2,
CAMKMT, CAMKV, CAMLG, CAMP, CAMSAP1, CAMSAP2, CAMSAP3, CAMTA1, CAMTA2, CAND1, CAND2, CANT1, CANX, CAP1, CAP2, CAPG, CAPN1, CAPN10, CAPN11, CAPN12, CAPN13, CAPN14, CAPN2, CAPN5, CAPN7,
CAPN8, CAPN9, CAPNS1, CAPRIN1, CAPRIN2, CAPS, CAPS2, CAPZA1, CAPZA2, CAPZB, CARD10, CARD11, CARD14, CARD16, CARD19, CARD8, CARD9, CARF, CARHSP1, CARINH, CARM1, CARMIL1, CARMIL2, CARMIL3, CARNMT1,
CARNS1, CARS1, CARS2, CARTPT, CASC3, CASD1, CASK, CASKIN1, CASKIN2, CASP10, CASP12, CASP2, CASP3, CASP4, CASP6, CASP7, CASP8, CASP9, CASQ1, CASR, CASS4, CAST, CASTOR1, CASTOR3P, CASZ1,
CAT, CATIP, CATSPER1, CATSPER4, CATSPERD, CATSPERE, CATSPERG, CATSPERH, CATSPERQ, CATSPERT, CATSPERZ, CAV1, CAV3, CAVIN1, CAVIN2, CAVIN3, CBARP, CBFA2T2, CBFA2T3, CBFB, CBL, CBLB, CBLC, CBLL1, CBLN1,
CBLN2, CBLN3, CBLN4, CBR1, CBR3, CBR4, CBX1, CBX2, CBX3, CBX4, CBX5, CBX6, CBX7, CBX8, CBY1, CBY2, CBY3, CC2D1A, CC2D1B, CC2D2A, CC2D2B, CCAR1, CCAR2, CCBE1, CCDC102A,
CCDC102B, CCDC106, CCDC107, CCDC110, CCDC112, CCDC116, CCDC117, CCDC12, CCDC120, CCDC121, CCDC122, CCDC124, CCDC125, CCDC126, CCDC127, CCDC13, CCDC134, CCDC136, CCDC137, CCDC138, CCDC14, CCDC140, CCDC142, CCDC144A, CCDC144NL,
CCDC146, CCDC148, CCDC149, CCDC15, CCDC150, CCDC152, CCDC154, CCDC157, CCDC159, CCDC163, CCDC167, CCDC169, CCDC17, CCDC170, CCDC171, CCDC174, CCDC175, CCDC177, CCDC178, CCDC179, CCDC18, CCDC180, CCDC181, CCDC183, CCDC184,
CCDC185, CCDC186, CCDC187, CCDC188, CCDC190, CCDC191, CCDC194, CCDC196, CCDC198, CCDC22, CCDC24, CCDC25, CCDC27, CCDC28A, CCDC28A-AS1, CCDC28B, CCDC3, CCDC30, CCDC32, CCDC33, CCDC38, CCDC39, CCDC40, CCDC42, CCDC43,
CCDC50, CCDC51, CCDC57, CCDC59, CCDC6, CCDC60, CCDC61, CCDC62, CCDC63, CCDC66, CCDC68, CCDC69, CCDC7, CCDC71, CCDC71L, CCDC74A, CCDC74B, CCDC77, CCDC78, CCDC8, CCDC81, CCDC82, CCDC83, CCDC85A, CCDC85B,
CCDC85C, CCDC86, CCDC87, CCDC88A, CCDC88B, CCDC88C, CCDC9, CCDC90B, CCDC92, CCDC93, CCDC97, CCDC9B, CCER1, CCER2, CCIN, CCK, CCKAR, CCKBR, CCL1, CCL13, CCL15, CCL16, CCL17, CCL19, CCL2,
CCL21, CCL22, CCL23, CCL24, CCL25, CCL26, CCL27, CCL3, CCL3L1, CCL4, CCL4L1, CCL8, CCM2, CCM2L, CCN1, CCN2, CCN3, CCN4, CCN5, CCN6, CCNA1, CCNA2, CCNB1, CCNB1IP1, CCNB2,
CCNB3, CCNC, CCND1, CCND2, CCND3, CCNDBP1, CCNE1, CCNE2, CCNF, CCNG1, CCNG2, CCNH, CCNI, CCNI2, CCNJ, CCNJL, CCNK, CCNL1, CCNL2, CCNO, CCNP, CCNQ, CCNT1, CCNT2, CCNY,
CCNYL1, CCP110, CCPG1, CCR1, CCR10, CCR3, CCR4, CCR5, CCR6, CCR7, CCR8, CCR9, CCS, CCSAP, CCSER1, CCSER2, CCT2, CCT3, CCT4, CCT5, CCT6A, CCT6B, CCT7, CCT8, CCZ1,
CCZ1B, CD101, CD109, CD14, CD151, CD160, CD163L1, CD164, CD164L2, CD177, CD19, CD1D, CD1E, CD207, CD209, CD22, CD226, CD24, CD244, CD247, CD248, CD27, CD274, CD276, CD28,
CD2AP, CD2BP2, CD300A, CD300C, CD300H, CD300LB, CD300LD, CD300LF, CD300LG, CD302, CD320, CD36, CD37, CD3D, CD3E, CD3G, CD4, CD40, CD44, CD46, CD47, CD48, CD5, CD52, CD53,
CD55, CD58, CD59, CD6, CD63, CD68, CD7, CD70, CD72, CD74, CD79A, CD79B, CD80, CD81, CD82, CD83, CD84, CD86, CD8A, CD9, CD93, CD96, CD99, CD99L2, CDA,
CDADC1, CDAN1, CDC123, CDC14A, CDC14B, CDC16, CDC20, CDC20B, CDC23, CDC25A, CDC25B, CDC25C, CDC26, CDC27, CDC34, CDC37, CDC37L1, CDC40, CDC42, CDC42BPA, CDC42BPB, CDC42BPG, CDC42EP1, CDC42EP2, CDC42EP3,
CDC42EP4, CDC42SE1, CDC42SE2, CDC45, CDC50A, CDC5L, CDC6, CDC7, CDC73, CDCA2, CDCA3, CDCA4, CDCA5, CDCA7, CDCA7L, CDCA8, CDCP1, CDCP2, CDH1, CDH10, CDH11, CDH12, CDH13, CDH15, CDH16,
CDH17, CDH2, CDH20, CDH22, CDH23, CDH24, CDH26, CDH4, CDH5, CDH6, CDH8, CDHR1, CDHR2, CDHR3, CDHR4, CDIN1, CDIP1, CDIPT, CDK10, CDK11A, CDK11B, CDK12, CDK13, CDK14, CDK16,
CDK17, CDK18, CDK19, CDK2, CDK20, CDK2AP1, CDK2AP2, CDK3, CDK4, CDK5, CDK5R1, CDK5R2, CDK5RAP1, CDK5RAP2, CDK5RAP3, CDK6, CDK7, CDK8, CDK9, CDKAL1, CDKL1, CDKL2, CDKL3, CDKL4, CDKL5,
CDKN1A, CDKN1B, CDKN1C, CDKN2A, CDKN2AIP, CDKN2B, CDKN2C, CDKN2D, CDKN3, CDNF, CDO1, CDON, CDPF1, CDR2, CDR2L, CDS1, CDS2, CDT1, CDV3, CDX1, CDX2, CDYL, CDYL2, CEACAM1, CEACAM16,
CEACAM18, CEACAM19, CEACAM20, CEACAM3, CEACAM5, CEACAM7, CEACAM8, CEBPA, CEBPB, CEBPD, CEBPE, CEBPG, CEBPZ, CEBPZOS, CECR2, CEL, CELA1, CELA3B, CELF1, CELF2, CELF3, CELF4, CELF5, CELF6, CELSR1,
CELSR2, CELSR3, CEMIP, CEMIP2, CEMP1, CENATAC, CEND1, CENPA, CENPB, CENPBD1P, CENPC, CENPE, CENPF, CENPH, CENPI, CENPK, CENPL, CENPM, CENPN, CENPO, CENPP, CENPQ, CENPS, CENPS-CORT, CENPT,
CENPU, CENPV, CENPW, CENPX, CEP104, CEP112, CEP120, CEP126, CEP128, CEP131, CEP135, CEP15, CEP152, CEP162, CEP164, CEP170, CEP170B, CEP19, CEP192, CEP250, CEP290, CEP295, CEP295NL, CEP350, CEP41,
CEP43, CEP44, CEP55, CEP57, CEP57L1, CEP63, CEP68, CEP70, CEP72, CEP76, CEP78, CEP83, CEP85, CEP85L, CEP89, CEP95, CEPT1, CERCAM, CERK, CERKL, CERS1, CERS2, CERS4, CERS5, CERS6,
CERT1, CES2, CES3, CES4A, CES5A, CETN2, CETN3, CETP, CFAP100, CFAP119, CFAP126, CFAP141, CFAP144, CFAP157, CFAP184, CFAP20, CFAP206, CFAP20DC, CFAP210, CFAP221, CFAP251, CFAP263, CFAP276, CFAP298, CFAP298-TCP10L,
CFAP299, CFAP300, CFAP36, CFAP410, CFAP418, CFAP43, CFAP45, CFAP46, CFAP52, CFAP53, CFAP54, CFAP57, CFAP58, CFAP61, CFAP65, CFAP68, CFAP69, CFAP70, CFAP73, CFAP74, CFAP77, CFAP90, CFAP91, CFAP92, CFAP95,
CFAP96, CFAP97, CFAP97D1, CFAP97D2, CFAP99, CFDP1, CFH, CFI, CFL1, CFL2, CFLAR, CFP, CGAS, CGB1, CGB2, CGB7, CGGBP1, CGN, CGREF1, CGRRF1, CH25H, CHAC1, CHAC2, CHAD, CHADL,
CHAF1A, CHAF1B, CHAMP1, CHAT, CHCHD1, CHCHD10, CHCHD2, CHCHD3, CHCHD4, CHCHD5, CHCHD6, CHCHD7, CHCT1, CHD1, CHD1L, CHD2, CHD4, CHD5, CHD6, CHD7, CHD8, CHD9, CHDH, CHEK1, CHEK2,
CHERP, CHFR, CHGB, CHI3L1, CHI3L2, CHIC1, CHIC2, CHID1, CHIT1, CHKA, CHKB, CHKB-CPT1B, CHL1, CHLSN, CHM, CHML, CHMP1A, CHMP1B, CHMP2A, CHMP2B, CHMP3, CHMP4A, CHMP4B, CHMP4C, CHMP5,
CHMP6, CHMP7, CHN1, CHN2, CHODL, CHORDC1, CHP1, CHP2, CHPF, CHPF2, CHPT1, CHRAC1, CHRD, CHRDL2, CHRM1, CHRM3, CHRM4, CHRNA10, CHRNA2, CHRNA3, CHRNA4, CHRNA5, CHRNA6, CHRNA7, CHRNB1,
CHRNB2, CHRND, CHRNE, CHRNG, CHST1, CHST10, CHST11, CHST12, CHST13, CHST14, CHST15, CHST2, CHST3, CHST5, CHST6, CHST7, CHST8, CHST9, CHSY1, CHSY3, CHTF18, CHTF8, CHTOP, CHUK, CHURC1,
CHURC1-FNTB, CIAO1, CIAO2A, CIAO2B, CIAO3, CIAPIN1, CIART, CIB1, CIB2, CIB3, CIB4, CIBAR1, CIBAR2, CIC, CIDEA, CIDEB, CIITA, CILK1, CILP, CILP2, CIMAP1B, CIMAP1C, CIMAP2, CIMAP3, CIMIP1,
CIMIP2A, CIMIP2B, CIMIP2C, CIMIP4, CIMIP5, CIMIP6, CINP, CIP2A, CIPC, CIRBP, CIROZ, CIRSR, CISD1, CISD2, CISD3, CISH, CIT, CITED1, CITED2, CITED4, CIZ1, CKAP2, CKAP2L, CKAP5, CKB,
CKLF, CKLF-CMTM1, CKM, CKMT2, CKS1B, CKS2, CLASP1, CLASP2, CLASRP, CLBA1, CLCC1, CLCF1, CLCN1, CLCN2, CLCN3, CLCN4, CLCN5, CLCN6, CLCN7, CLCNKA, CLCNKB, CLDN1, CLDN10, CLDN11, CLDN12,
CLDN14, CLDN15, CLDN16, CLDN18, CLDN19, CLDN2, CLDN23, CLDN3, CLDN34, CLDN4, CLDN5, CLDN6, CLDN7, CLDN9, CLDND1, CLDND2, CLEC10A, CLEC11A, CLEC12B, CLEC14A, CLEC16A, CLEC17A, CLEC19A, CLEC1A, CLEC20A,
CLEC2D, CLEC2L, CLEC3B, CLEC4A, CLEC4D, CLEC4F, CLEC4G, CLEC4M, CLEC7A, CLECL1, CLGN, CLHC1, CLIC3, CLIC4, CLIC5, CLIC6, CLINT1, CLIP1, CLIP2, CLIP3, CLK1, CLK2, CLK3, CLMB, CLMN,
CLMP, CLN3, CLN5, CLN6, CLN8, CLNK, CLNS1A, CLOCK, CLP1, CLPB, CLPP, CLPS, CLPSL1, CLPSL2, CLPTM1, CLPTM1L, CLPX, CLRN3, CLSPN, CLSTN1, CLSTN2, CLSTN3, CLTA, CLTB, CLTC,
CLTCL1, CLU, CLUH, CLUL1, CLVS1, CLVS2, CLXN, CLYBL, CMAS, CMBL, CMC1, CMC4, CMIP, CMKLR1, CMPK1, CMPK2, CMSS1, CMTM1, CMTM2, CMTM3, CMTM4, CMTM5, CMTM7, CMTM8, CMTR1,
CMTR2, CMYA5, CNBD2, CNBP, CNDP1, CNDP2, CNEP1R1, CNFN, CNGA1, CNGA4, CNGB1, CNIH1, CNIH2, CNIH3, CNIH4, CNKSR1, CNKSR3, CNMD, CNN1, CNN2, CNN3, CNNM1, CNNM2, CNNM3, CNNM4,
CNOT1, CNOT10, CNOT11, CNOT12, CNOT2, CNOT3, CNOT4, CNOT6, CNOT6L, CNOT7, CNOT8, CNOT9, CNP, CNPPD1, CNPY1, CNPY2, CNPY3, CNPY4, CNR1, CNR2, CNRIP1, CNST, CNTD1, CNTFR, CNTLN,
CNTN1, CNTN2, CNTN3, CNTN4, CNTN5, CNTNAP1, CNTNAP2, CNTNAP4, CNTNAP5, CNTRL, CNTROB, COA1, COA3, COA4, COA5, COA6, COA7, COA8, COASY, COBL, COBLL1, COCH, COG1, COG2, COG3,
COG4, COG5, COG6, COG7, COG8, COIL, COL11A1, COL12A1, COL13A1, COL14A1, COL15A1, COL16A1, COL17A1, COL18A1, COL19A1, COL1A1, COL1A2, COL20A1, COL21A1, COL22A1, COL23A1, COL24A1, COL25A1, COL26A1, COL27A1,
COL2A1, COL4A1, COL4A3, COL4A4, COL4A6, COL5A1, COL5A3, COL6A1, COL6A2, COL7A1, COL8A1, COL8A2, COL9A2, COL9A3, COLEC11, COLEC12, COLGALT1, COLGALT2, COLQ, COMMD1, COMMD10, COMMD2, COMMD3, COMMD3-BMI1, COMMD4,
COMMD5, COMMD6, COMMD7, COMMD8, COMMD9, COMP, COMT, COMTD1, COP1, COPA, COPB1, COPB2, COPE, COPG1, COPG2, COPRS, COPS2, COPS3, COPS5, COPS6, COPS7A, COPS7B, COPS8, COPS9, COPZ1,
COPZ2, COQ10A, COQ10B, COQ2, COQ3, COQ4, COQ5, COQ6, COQ7, COQ8A, COQ8B, COQ9, CORIN, CORO1A, CORO1B, CORO1C, CORO2A, CORO2B, CORO6, CORO7, CORO7-PAM16, CORT, COTL1, COX10, COX11,
COX14, COX15, COX16, COX17, COX18, COX19, COX20, COX4I1, COX4I2, COX5A, COX5B, COX6A1, COX6A2, COX6B1, COX6B2, COX6C, COX7A1, COX7A2L, COX7B, COX7C, COX8A, COXFA4, COXFA4L2, COXFA4L3, CPA1,
CPA3, CPA4, CPA6, CPAMD8, CPAP, CPD, CPE, CPEB1, CPEB2, CPEB3, CPEB4, CPED1, CPLANE1, CPLANE2, CPLX1, CPLX2, CPLX3, CPM, CPN2, CPNE1, CPNE2, CPNE3, CPNE4, CPNE5, CPNE6,
CPNE7, CPNE8, CPNE9, CPOX, CPPED1, CPQ, CPS1, CPSF1, CPSF2, CPSF3, CPSF4, CPSF4L, CPSF6, CPSF7, CPT1A, CPT1B, CPT1C, CPTP, CPVL, CPXM1, CPXM2, CPZ, CR1, CR1L, CR2,
CRABP1, CRABP2, CRACD, CRACDL, CRACR2A, CRACR2B, CRADD, CRAMP1, CRAT, CRB2, CRB3, CRBN, CRCT1, CREB1, CREB3, CREB3L1, CREB3L2, CREB3L3, CREB3L4, CREB5, CREBBP, CREBL2, CREBRF, CREBZF, CREG1,
CREG2, CRELD1, CRELD2, CREM, CRHR1, CRHR2, CRIM1, CRIP1, CRIP2, CRIP3, CRIPAK, CRIPT, CRISP2, CRISPLD1, CRISPLD2, CRK, CRKL, CRLF1, CRLF2, CRLF3, CRLS1, CRMP1, CROCC, CROCC2, CROT,
CRPPA, CRTAC1, CRTAM, CRTAP, CRTC1, CRTC2, CRTC3, CRY1, CRY2, CRYAB, CRYBA1, CRYBA2, CRYBB1, CRYBB3, CRYBG1, CRYBG2, CRYBG3, CRYGB, CRYGN, CRYGS, CRYL1, CRYM, CRYZ, CRYZL1, CS,
CSAD, CSDC2, CSDE1, CSE1L, CSF1, CSF1R, CSF2, CSF2RB, CSF3, CSF3R, CSGALNACT1, CSGALNACT2, CSH1, CSH2, CSHL1, CSK, CSKMT, CSMD1, CSMD2, CSMD3, CSNK1A1, CSNK1D, CSNK1E, CSNK1G1, CSNK1G2,
CSNK1G3, CSNK2A2, CSPG4, CSPG5, CSPP1, CSRNP1, CSRNP2, CSRP1, CSRP2, CST11, CST3, CST6, CST7, CST8, CST9, CST9L, CSTB, CSTF1, CSTF2, CSTF2T, CSTF3, CSTL1, CSTPP1, CT45A1, CT45A10
